Organism: Homo sapiens
Source: Harmonizome dataset DGIdb Drug Targets 2026
Set type: drug
Association: protein-drug associations by data aggregation and curation
Measurement: association by data aggregation

Genes (11):
- GDNF (glial cell derived neurotrophic factor)
- EDN1 (endothelin 1)
- GAPDH (glyceraldehyde-3-phosphate dehydrogenase)
- RYR1 (ryanodine receptor 1)
- BCHE (butyrylcholinesterase)
- IL10 (interleukin 10)
- GRIA1 (glutamate ionotropic receptor AMPA type subunit 1)
- SLC6A3 (solute carrier family 6 member 3)
- NTRK1 (neurotrophic receptor tyrosine kinase 1)
- TNF (tumor necrosis factor)
- BDNF (brain derived neurotrophic factor)

Gene set: ANESTHETIC AGENT
Link: https://dgidb.org/results?searchType=drug&searchTerms=ANESTHETIC AGENT
